GO term: fucose binding
Species: Macaca mulatta
Database: Gene Ontology annotations
Description: Binding to fucose, the pentose 6-deoxygalactose.
Identifier: GO:0042806
Parent terms: is a monosaccharide binding
Aspect: molecular function
Evidence codes: IBA biological aspect of ancestor; IEA electronic annotation

Genes annotated directly (6):
- ASGR1 (asialoglycoprotein receptor 1): enables, IBA
- ASGR2 (asialoglycoprotein receptor 2): enables, IBA
- CLEC10A (C-type lectin domain containing 10A): enables, IBA
- CLEC17A (C-type lectin domain containing 17A): enables, IBA; IEA
- FUOM (fucose mutarotase): enables, IBA; IEA
- SELP (selectin P): enables, IEA
